Golgi subcompartment (GO:0098791)
Danio rerio, FishEnrichr library GO Cellular Component 2018

Set type: genes annotated to a Gene Ontology cellular component

Genes (133):
arfgap2 arfgap3 arfgef1 arfgef2 arl1 arl5a arl5c arl8 asah2 atp11a atp11c atp2c1 atp7a atp8a1 atp9b b3gat1a b3gat1b b3gat2 b3gat3 blzf1 chac1 chst1 chst2a chst2b chst3a
chst3b chst6 chst7 clasp2 cltcl1 clvs2 copg2 cux1a cux1b cux2a cux2b dop1a dop1b glg1a glg1b gnptab golga5 golga7 golph3 golph3l gosr1 hace1 hpda hpdb igf2r
inpp5ka inpp5kb klhl20 lman1 lman2 lman2lb LOC100330257 m6pr man1a1 man1a2 man2a1 man2a2 marchf4a naa60 nsfa nsfb ocrl pgap2 pheta2 pi4k2a pi4k2b pitpnb pitpnbl plekhj1 rab12
rab13 rab1aa rab1ab rab1ba rab1bb rab30 rab32a rab32b rab33a rab33ba rab35a rab35b rab38b rab38c rab39ba rab39bb rab40b rab40c rab42a rab42b rab43 rgp1 rhbdf1a rnf121 rnf175
scamp1 scamp2 scamp2l scamp3 scamp4 scamp5a scamp5b sec22ba sec22bb sec23a si:ch1073-392o20 si:ch211-193c2 si:ch73-111k22 si:dkey-102f14 si:dkey-16l2 si:dkey-211e20 si:dkey-218f9 si:dkey-27b3 si:dkey-34d22 slc24a5 stx5a stx5al sys1 trappc6b trappc6bl
trappc9 uso1 vrk1 yipf6 zgc:101559 zgc:162171 zgc:162255 zgc:171927
